# response to azide

Organism: Homo sapiens
Source: Gene Ontology annotations
Aspect: biological process
Evidence codes: IEA electronic annotation

Any process that results in a change in state or activity of a cell or an organism (in terms of movement, secretion, enzyme production, gene expression, etc.) as a result of an azide stimulus.

Genes annotated directly (1):
- CDO1 (cysteine dioxygenase type 1): involved in, IEA

Identifier: GO:0097184
Parent terms: is a response to nitrogen compound
